GO term: fructose-1-phosphate aldolase activity
Species: Mus musculus
Database: Gene Ontology annotations
Description: Catalysis of the reaction: beta-D-fructose-1-phosphate = D-glyceraldehyde + dihydroxyacetone phosphate.
Identifier: GO:0061609
Parent terms: is a aldehyde-lyase activity
Aspect: molecular function
Evidence codes: IBA biological aspect of ancestor; IEA electronic annotation; IMP mutant phenotype; ISO sequence orthology; ISS sequence or structural similarity

Genes annotated directly (1):
- Aldob (aldolase B, fructose-bisphosphate): enables, IMP (occurs in liver) PMID:25637246; IMP (part of fructose catabolic process) PMID:29533924; ISO; ISS; 2 more
